Organism: Mus musculus
Source: TFLink, small- and large-scale evidence

Targets (1):
- Csf3 (colony stimulating factor 3 (granulocyte))

Transcription factor: Tlr4 (toll-like receptor 4)
